# extrinsic cardiomyopathy

Organism: Saccharomyces cerevisiae S288C
Source: Alliance of Genome Resources disease annotations
Evidence codes: IEA electronic annotation

A cardiomyopathy that is characterized by the pathology occurring outside of the myocardium.

Associated genes (1):
- FBP26 (fructose-2,6-bisphosphatase): implicated via orthology, IEA based on Pfkfb3 (Mmu)

Further genes annotated to more specific terms (14):
- AAC1 (ADP/ATP carrier protein AAC1)
- AAC3 (ADP/ATP carrier protein AAC3)
- ABF2 (DNA-binding protein ABF2)
- HST1 (histone deacetylase HST1)
- KAR2 (Hsp70 family ATPase KAR2)
- MYO1 (myosin 1)
- PET9 (ADP/ATP carrier protein PET9)
- PPA2 (inorganic diphosphatase PPA2)
- RPS6A (40S ribosomal protein eS6 RPS6A)
- RPS6B (40S ribosomal protein eS6 RPS6B)
- SIR2 (NAD-dependent histone deacetylase SIR2)
- TRX1 (thioredoxin TRX1)
- TRX2 (thioredoxin TRX2)
- TRX3 (Trx3p)

Identifier: DOID:3978
Parent terms: is a cardiomyopathy
Child terms with annotated genes: alcoholic cardiomyopathy (3); myocarditis (11)
